microRNA set: GO0007548 sex differentiation
Species: Homo sapiens
Database: miEAA, miRWalk GO mature

microRNAs (27):
- hsa-let-7a-5p
- hsa-let-7b-5p
- hsa-miR-103a-3p
- hsa-miR-124-3p
- hsa-miR-149-5p
- hsa-miR-155-5p
- hsa-miR-181b-5p
- hsa-miR-181d-5p
- hsa-miR-185-5p
- hsa-miR-192-5p
- hsa-miR-197-3p
- hsa-miR-21-5p
- hsa-miR-215-5p
- hsa-miR-23a-3p
- hsa-miR-24-3p
- hsa-miR-26b-5p
- hsa-miR-30a-5p
- hsa-miR-335-5p
- hsa-miR-34a-5p
- hsa-miR-34b-5p
- hsa-miR-34c-5p
- hsa-miR-449a
- hsa-miR-488-5p
- hsa-miR-629-5p
- hsa-miR-765
- hsa-miR-766-3p
- hsa-miR-877-3p
